# Positive Regulation of BMP Signaling Pathway (GO:0030513)

Organism: Homo sapiens
Source: Enrichr library GO Biological Process 2026
Set type: genes annotated to a Gene Ontology biological process
Resource: http://www.geneontology.org/

Genes (24):
ACVRL1, ARK2C, BMP4, CCN1, CDH5, CRB2, ELAPOR2, ENG, FBXL15, FOXD1, GDF5, HES5, KCP, NGLY1, NOTCH1, NUMA1, RBPJ, SCUBE3, SMAD2, SOX11, SULF1, TBX20, UBE2O, ZNF423
